Gene set: MOMETASONE
Species: Homo sapiens
Database: Harmonizome dataset DGIdb Drug Targets 2026
Description: A chlorinated steroid that has formula C22H28Cl2O4. (Chemical Entities of Biological Interest Ontology, CHEBI_6970)
Link: https://dgidb.org/results?searchType=drug&searchTerms=MOMETASONE
Set type: drug
Association: protein-drug associations by data aggregation and curation
Measurement: association by data aggregation

Genes (9):
- CCL11 (C-C motif chemokine ligand 11)
- CD44 (CD44 molecule (IN blood group))
- NR3C1 (nuclear receptor subfamily 3 group C member 1)
- ANXA1 (annexin A1)
- CYP3A5 (cytochrome P450 family 3 subfamily A member 5)
- HSPB1 (heat shock protein family B (small) member 1)
- IDH1 (isocitrate dehydrogenase (NADP(+)) 1)
- NFE2L2 (NFE2 like bZIP transcription factor 2)
- AR (androgen receptor)
